Organism: Rattus norvegicus
Source: Reactome, Enrichment Map gene sets
Note: members projected from human orthologs

Genes (38):
- Stip1 (stress-induced phosphoprotein 1)
- Dnaja4 (DnaJ heat shock protein family (Hsp40) member A4)
- Dnaja2 (DnaJ heat shock protein family (Hsp40) member A2)
- Ptges3 (prostaglandin E synthase 3)
- Dync1i2 (dynein cytoplasmic 1 intermediate chain 2)
- Capzb (capping actin protein of muscle Z-line subunit beta)
- Hspa2 (heat shock protein family A (Hsp70) member 2)
- Dctn2 (dynactin subunit 2)
- Dctn1 (dynactin subunit 1)
- Hsp90ab1 (heat shock protein 90 alpha family class B member 1)
- Dctn5 (dynactin subunit 5)
- Hspa8 (heat shock protein family A (Hsp70) member 8)
- Nr3c2 (nuclear receptor subfamily 3, group C, member 2)
- Fkbp4 (FKBP prolyl isomerase 4)
- Ar (androgen receptor)
- Dync1i1 (dynein cytoplasmic 1 intermediate chain 1)
- Hspa1a (heat shock protein family A (Hsp70) member 1A)
- Dynll1 (dynein light chain LC8-type 1)
- Pgr (progesterone receptor)
- Capza3 (capping actin protein of muscle Z-line subunit alpha 3)
- Dctn6 (dynactin subunit 6)
- Nr3c1 (nuclear receptor subfamily 3, group C, member 1)
- Dnaja1 (DnaJ heat shock protein family (Hsp40) member A1)
- Capza1 (capping actin protein of muscle Z-line subunit alpha 1)
- Dctn4 (dynactin subunit 4)
- Dync1li2 (dynein, cytoplasmic 1 light intermediate chain 2)
- Hspa1l (heat shock protein family A (Hsp70) member 1 like)
- Actr1a (actin related protein 1A)
- Dynll2 (dynein light chain LC8-type 2)
- Dync1li1 (dynein cytoplasmic 1 light intermediate chain 1)
- Hspa1b (heat shock protein family A (Hsp70) member 1B)
- Dnajb1 (DnaJ heat shock protein family (Hsp40) member B1)
- Actr10 (actin related protein 10)
- Dync1h1 (dynein cytoplasmic 1 heavy chain 1)
- Fkbp5 (FKBP prolyl isomerase 5)
- Capza2 (capping actin protein of muscle Z-line subunit alpha 2)
- Dctn3l1 (dynactin 3-like 1)
- Hsp90aa1 (heat shock protein 90 alpha family class A member 1)

Pathway: HSP90 chaperone cycle for SHRs
Identifier: R-RNO-3371497.1
